microRNA set: Morphine addiction
Species: Mus musculus
Database: miEAA, KEGG mature

microRNAs (143):
- mmu-let-7b-5p
- mmu-miR-10a-5p
- mmu-miR-10b-5p
- mmu-miR-1187
- mmu-miR-1195
- mmu-miR-1198-5p
- mmu-miR-1199-5p
- mmu-miR-124-3p
- mmu-miR-129-5p
- mmu-miR-133a-3p
- mmu-miR-134-5p
- mmu-miR-136-5p
- mmu-miR-139-5p
- mmu-miR-142a-3p
- mmu-miR-149-5p
- mmu-miR-15a-5p
- mmu-miR-17-5p
- mmu-miR-181a-5p
- mmu-miR-182-5p
- mmu-miR-185-5p
- mmu-miR-187-3p
- mmu-miR-1896
- mmu-miR-1912-3p
- mmu-miR-1927
- mmu-miR-1930-5p
- mmu-miR-1931
- mmu-miR-1933-5p
- mmu-miR-1954
- mmu-miR-199a-3p
- mmu-miR-199a-5p
- mmu-miR-199b-3p
- mmu-miR-19b-3p
- mmu-miR-1b-5p
- mmu-miR-203-3p
- mmu-miR-207
- mmu-miR-216b-5p
- mmu-miR-223-3p
- mmu-miR-23a-3p
- mmu-miR-23b-3p
- mmu-miR-24-3p
- mmu-miR-26a-5p
- mmu-miR-297a-5p
- mmu-miR-297b-3p
- mmu-miR-297b-5p
- mmu-miR-297c-5p
- mmu-miR-298-5p
- mmu-miR-301b-3p
- mmu-miR-3059-5p
- mmu-miR-3064-5p
- mmu-miR-3082-5p
- mmu-miR-3085-3p
- mmu-miR-3086-3p
- mmu-miR-3087-3p
- mmu-miR-3089-5p
- mmu-miR-3097-3p
- mmu-miR-3098-3p
- mmu-miR-30e-5p
- mmu-miR-3100-3p
- mmu-miR-3103-3p
- mmu-miR-3110-5p
- mmu-miR-3113-5p
- mmu-miR-324-3p
- mmu-miR-328-3p
- mmu-miR-329-3p
- mmu-miR-335-3p
- mmu-miR-339-3p
- mmu-miR-339-5p
- mmu-miR-340-5p
- mmu-miR-346-5p
- mmu-miR-3470b
- mmu-miR-3473a
- mmu-miR-34b-5p
- mmu-miR-362-3p
- mmu-miR-362-5p
- mmu-miR-363-5p
- mmu-miR-376c-3p
- mmu-miR-411-5p
- mmu-miR-425-5p
- mmu-miR-431-5p
- mmu-miR-451a
- mmu-miR-466a-3p
- mmu-miR-466a-5p
- mmu-miR-466b-3p
- mmu-miR-466c-3p
- mmu-miR-466d-3p
- mmu-miR-466d-5p
- mmu-miR-466e-3p
- mmu-miR-466e-5p
- mmu-miR-466f-3p
- mmu-miR-466i-3p
- mmu-miR-466i-5p
- mmu-miR-466k
- mmu-miR-466l-5p
- mmu-miR-466m-3p
- mmu-miR-466n-3p
- mmu-miR-466o-3p
- mmu-miR-466p-3p
- mmu-miR-466p-5p
- mmu-miR-466q
- mmu-miR-467f
- mmu-miR-467g
- mmu-miR-504-5p
- mmu-miR-5101
- mmu-miR-5106
- mmu-miR-511-3p
- mmu-miR-5112
- mmu-miR-5113
- mmu-miR-5125
- mmu-miR-5135
- mmu-miR-532-5p
- mmu-miR-539-5p
- mmu-miR-541-5p
- mmu-miR-542-3p
- mmu-miR-590-3p
- mmu-miR-665-3p
- mmu-miR-669c-3p
- mmu-miR-669e-5p
- mmu-miR-669f-3p
- mmu-miR-669g
- mmu-miR-669m-3p
- mmu-miR-683
- mmu-miR-686
- mmu-miR-692
- mmu-miR-693-5p
- mmu-miR-694
- mmu-miR-703
- mmu-miR-706
- mmu-miR-709
- mmu-miR-717
- mmu-miR-741-3p
- mmu-miR-758-3p
- mmu-miR-759
- mmu-miR-760-5p
- mmu-miR-7a-1-3p
- mmu-miR-7a-2-3p
- mmu-miR-7b-5p
- mmu-miR-804
- mmu-miR-875-3p
- mmu-miR-876-5p
- mmu-miR-879-3p
- mmu-miR-882
- mmu-miR-9-5p
- mmu-miR-96-5p
